cytoplasmic microtubule organization
Saccharomyces cerevisiae S288C, Gene Ontology annotations

A process that is carried out at the cellular level which results in the assembly, arrangement of constituent parts, or disassembly of structures formed of microtubules and associated proteins in the cytoplasm of a cell.

Identifier: GO:0031122
Synonyms: cytoplasmic microtubule organisation
Parent terms: is a microtubule cytoskeleton organization; is a supramolecular fiber organization
Child terms with annotated genes: astral microtubule organization (4)
Aspect: biological process
Evidence codes: IBA biological aspect of ancestor; IEA electronic annotation; IMP mutant phenotype

Genes annotated directly (6):
- SPC72 (gamma-tubulin complex subunit SPC72): involved in, IMP PMID:9606209
- SPC97 (gamma-tubulin-complex subunit SPC97): involved in, IMP PMID:9670012; IBA
- SPC98 (Spc98p): involved in, IBA
- DYN1 (dynein heavy chain): involved in, IBA
- TUB2 (beta-tubulin): involved in, IMP PMID:12181356; IMP PMID:8171338
- TUB4 (gamma-tubulin): involved in, IEA

Further genes annotated to more specific terms (3):
BUD6, NUD1, STU1
